# hydrops fetalis

Organism: Homo sapiens
Source: Harmonizome dataset HPO Gene-Disease Associations
Set type: phenotype
Association: gene-phenotype associations by mapping disease genes to disease phenotypes
Measurement: association by data aggregation

The abnormal accumulation of fluid in two or more fetal compartments, including ascites, pleural effusion, pericardial effusion, and skin edema. (Human Phenotype Ontology, HP_0001789)

Genes (42):
GUSB, FIG4, AGGF1, COL1A1, CHRNA1, RAPSN, LBR, NEK1, SLC17A5, ALG1, FLT4, GBE1, CHRNG, PMM2, DYNC2I1, DYNC2H1, HBA2, PTH1R, COL1A2, TRIP11, BSND, HADHA, FLNB, DYNC2I2, WNT7A,
KLF1, RYR1, CDAN1, SOX18, SLC26A2, PKLR, HBA1, WDR35, NEU1, COL2A1, HADHB, FAT4, CHRND, IFT80, GBA1, CCBE1, COL11A1

Link: http://compbio.charite.de/hpoweb/showterm?id=HP:0001789
